# PLAGL2 (PLAG1 like zinc finger 2)

Organism: Homo sapiens
Source: ChEA3 tissue library, adipose
Content: genes co-expressed with the factor in samples of this tissue

Co-expressed genes (300):
KIAA1549, SP140L, DRAXIN, SYN1, WDR62, ATXN7L1, FAAP24, RP11-192H23.4, SLMAP, OLA1P2, ZNF726, RPL30P14, MVB12B, RCOR1, XKR5, NAF1, CTD-2647E9.1, DNAAF1, ZNF473, MSH5, AC006486.9, CCDC28B, HNRNPA3P3, ARHGEF39, PUS7,
CDKN2D, RBMS2P1, AC104389.2, CTD-3148I10.9, LEO1, RP11-1074O12.1, RP11-349N19.2, RPL5P22, AC104389.1, RP11-162A23.5, ADIPOR1P2, RP1-179P9.3, ACP4, RHOQP2, MTCO1P53, VPS26BP1, RP11-114M5.1, RPL37AP1, KLF1, ADGRG5, TMT1B, HMGN2P46, SNX29P2, PAQR4, ZSCAN12,
DEDD2, YDJC, TAF1A, GYPB, ZNF777, CCDC83, RP11-677N16.1, LCN15, ATCAY, PMS2P4, ADAMTSL5, RNASEH2A, FAM221A, NANOG, ZNF169, GLB1L, UBAP2L, CPAP, MIOS, RFWD3, H2BC15, CTD-2349B8.1, RP11-545A16.3, ZNF696, GMPR,
SPATA22, A1BG, H2BC7, FEZF2, BORCS8-MEF2B, PGM2L1, GRAMD4P3, GYPE, ZNF850, FARP1, RP11-104C4.6, PVRIG, ZNF830, TIGD6, BTRC, RNF4, TOP3A, ALKBH4, JMJD6, BRPF3, ABAT, TVP23C, S1PR4, NPHP1, HBG1,
ANKRD54, RP11-382A20.3, ARVCF, PLEKHA6, PTPRCAP, PHLDB3, SMG7, HBD, PHOSPHO1, PHF12, TRIM58, CLN8, SPRY3, RTF1, IKZF4, TSPOAP1, TULP3, TOP6BL, RP11-1070B7.3, LRP8, CBFA2T2, ARID3B, CNTNAP1, DDX51, WDR73,
MLLT11, MLLT3, CARM1, ZXDA, LIPT1, ZNF212, RTTN, ZC3H13, LIMD2, GSK3A, ANKRD52, ATP4A, USP37, ZNF793, H2AX, TMEM132A, HIF1AN, ATXN2L, ANKRD11, GPAA1P2, APBB1, AREG, EEIG1, PNO1, RRP7A,
DHX57, TREM1, BCL9, CTB-63M22.1, RTEL1, C15orf40, TGFB2, PRRC2A, FKBP11, RNF20, FBRS, EIF2S2P4, C5AR2, SLC9A1, TNPO2, DROSHA, DAG1, ZBTB43, UXS1, REPS1, ISG20L2, AFF4, FAM117A, ARCN1, ZNF318,
LINS1, PLEKHH3, GMIP, DCAF1, NECTIN1, HCCS, UTP11, PPME1, MAP3K9, TFIP11, MRM2, DLK2, SUFU, PTP4A1, RALGAPB, GPHN, TSPAN5, ELAVL1, PSME4, NUP153, AC093838.4, SDE2, SSH1, HIVEP1, USP28,
GPC2, TRIM46, FBXO30, CRMP1, POM121C, CACNG7, SAMD4B, RAD50, SPRED3, EIF4G3, ZMIZ1, NOMO3, SLC16A13, DCK, NCOR1, AGPAT4, MEX3A, NPIPA8, CDR2, ZNF512B, FAM222B, STK35, MED14, PAK4, GBF1,
ORAI2, BCOR, CTXN1, IGF2BP1, POM121, NOG, SEC24A, SRF, ATP2A2, TYW2, NEO1, TMEM131, ACTN1, CCNK, TTLL4, TLE4, WHAMM, AC240274.1, KCTD1, PROSER3, ATP1A1, TRIM62, SPATA2, BRD1, NUCLEOLIN,
ARFIP2, RAB11FIP4, CHAF1A, SLF2, PATL1, UBXN7, ZNF281, SLC36A4, STK33, H3P6, HKDC1, SPATS2, MED28, CERS1, TAFAZZIN, LTO1, VAC14, SIRT3, RP11-1166P10.1, RHOXF2B, HOXB13, GRIN2D, CAMK2N1, SRP54, VCL,
LINC01347, ABCG4, CLSTN1, SAP130, FOXRED2, SCAF4, APP, POLR1G, PPP1R10, ENTREP3, PSME3, TTR, BCAR1, SYTL2, CTPS1, DIAPH1, GJC1, DNAH5, GNAO1, GPSM2, MBOAT2, CKAP2, RANBP9, WNK4, H4C5
